Gene-disease associations from all sources, text mining included, DisGeNET
Organism: Homo sapiens

Uhthoff's phenomenon: JMJD6
Ulcer of artery: HGF, VEGFA
Ulcer on tongue: TRPV1
Ulceration of colon: TSPO, WDR13
Ulcerative colitis, quiescent: C3, CCL11, IL19
Ulcerative esophagitis: MUC5AC, SLC22A18, SAFB
Ulcerative jejunitis: CDKN2A, TP53, H3P10
Ulnar Neuropathies: ADM, REG1A
Ulnar deviation of the 3rd finger: GDF5
Ulnar metaphyseal irregularity: COMP
Ulnar-Fibular Ray Defect and Brachydactyly: RP1L1
Umbilical cord occlusion: SST, TH
Unable to concentrate: MORC2
Unbalanced atrioventricular canal defect: PKD1L1
Unbearable Pain: IL3, IL6
Uncinate Seizures: KCNT1
Uncombable hair: SKIV2L, TGM3, TCHH, TTC37, PADI3
Uncombable hair syndrome: TGM3, PADI3, TCHH, TGM1, TGM5
Uncomplicated alcohol withdrawal: SLC6A3
Uncomplicated hypertension: ADRB1
Uncomplicated infection: LCN2, RETN
Uncontrolled pain: GAD1
Underdeveloped antitragus: KCTD1
Underdeveloped inferior crus of antihelix: HNRNPK
Underdeveloped nasolabial fold: MAN1B1, UBA5, NPHP3-ACAD11
Underdeveloped superior crus of antihelix: FLNA
Underdeveloped tragus: CTNNB1, GLI2, EFTUD2, KCTD1
Underfolded helix: HNRNPK, SRCAP
Underfolded superior helices: SLC6A8, SLC16A2
Underweight: RSPH4A
Undifferentiated Carcinoma of Colon: ATOH1, IL22RA1
Undifferentiated Carcinoma with Osteoclast-Like Giant Cells: CD163, SMUG1, CD274
Undifferentiated Connective Tissue Diseases: PSIP1, PF4, SLC5A2, TRIM21, RO60
Undifferentiated High Grade Pleomorphic Sarcoma of Bone: MDM2, CDK4, MYC, FRS2
Undifferentiated attention deficit disorder: SLC6A3
Undifferentiated carcinoma of ovary: EPHB1, ALPK2, BRCA2, SMARCA4, ABCA5
Undifferentiated inflammatory arthritis: HLA-C, HLA-DRB1
Undifferentiated large cell carcinoma: HMGA1, CD274
Undifferentiated schizophrenia: ARSA
Undifferentiated somatoform disorder: TPH1
